# PMC7733475-41525 2020 159 MOESM9 ESM.xlsx-IR1 Mutations cancer-Supplementary Data 8 Mutations And CNAs Associated With IR Clusters INSR

Organism: Homo sapiens
Source: Enrichr library Rummagene kinases
Set type: gene sets mined from supplementary tables of open-access papers
Resource: https://rummagene.com/

Genes (128):
- ETV6 (ETS variant transcription factor 6)
- SMAD4 (SMAD family member 4)
- CSMD3 (CUB and Sushi multiple domains 3)
- ARHGAP5 (Rho GTPase activating protein 5)
- SMAD2 (SMAD family member 2)
- CDH17 (cadherin 17)
- KEAP1 (kelch like ECH associated protein 1)
- RET (ret proto-oncogene)
- RUNX1T1 (RUNX1 partner transcriptional co-repressor 1)
- TP53 (tumor protein p53)
- PTPRS (protein tyrosine phosphatase receptor type S)
- FURIN (furin, paired basic amino acid cleaving enzyme)
- LRIG3 (leucine rich repeats and immunoglobulin like domains 3)
- AXIN1 (axin 1)
- PMS1 (PMS1 homolog 1, mismatch repair system component)
- PMS2 (PMS1 homolog 2, mismatch repair system component)
- FAT1 (FAT atypical cadherin 1)
- ATM (ATM serine/threonine kinase)
- KDM6A (lysine demethylase 6A)
- ARID1A (AT-rich interaction domain 1A)
- TGFBR1 (transforming growth factor beta receptor 1)
- KRAS (KRas proto-oncogene, GTPase)
- FBXW7 (F-box and WD repeat domain containing 7)
- TNC (tenascin C)
- IRS4 (insulin receptor substrate 4)
- SMYD3 (SET and MYND domain containing 3)
- SP140L (SP140 like nuclear body protein)
- CDH11 (cadherin 11)
- CBL (Cbl proto-oncogene)
- AFDN (afadin, adherens junction formation factor)
- BCORL1 (BCL6 corepressor like 1)
- GATA3 (GATA binding protein 3)
- MUTYH (mutY DNA glycosylase)
- ERCC4 (ERCC excision repair 4, endonuclease catalytic subunit)
- EGR1 (early growth response 1)
- CREBBP (CREB binding lysine acetyltransferase)
- FOXO3 (forkhead box O3)
- CCND2 (cyclin D2)
- RPS6KB2 (ribosomal protein S6 kinase B2)
- WRN (WRN RecQ like helicase)
- PRDM16 (PR/SET domain 16)
- EPHA7 (EPH receptor A7)
- KLF5 (KLF transcription factor 5)
- EED (embryonic ectoderm development)
- NOTCH1 (notch receptor 1)
- SRC (SRC proto-oncogene, non-receptor tyrosine kinase)
- ERCC2 (ERCC excision repair 2, TFIIH core complex helicase subunit)
- CNOT3 (CCR4-NOT transcription complex subunit 3)
- USP44 (ubiquitin specific peptidase 44)
- SESN1 (sestrin 1)
- FLT4 (fms related receptor tyrosine kinase 4)
- ERBB4 (erb-b2 receptor tyrosine kinase 4)
- NSD3 (nuclear receptor binding SET domain protein 3)
- IRS2 (insulin receptor substrate 2)
- ELF3 (E74 like ETS transcription factor 3)
- PRDM2 (PR/SET domain 2)
- SP140 (SP140 nuclear body protein)
- MUC16 (mucin 16, cell surface associated)
- FANCA (FA complementation group A)
- ROBO1 (roundabout guidance receptor 1)
- ZEB1 (zinc finger E-box binding homeobox 1)
- SH3GL1 (SH3 domain containing GRB2 like 1, endophilin A2)
- DEK (DEK proto-oncogene)
- ZFHX3 (zinc finger homeobox 3)
- RYBP (RING1 and YY1 binding protein)
- DNMT3A (DNA methyltransferase 3 alpha)
- NOTCH4 (notch receptor 4)
- NT5C2 (5'-nucleotidase, cytosolic II)
- RHOA (ras homolog family member A)
- TET2 (tet methylcytosine dioxygenase 2)
- CYLD (CYLD lysine 63 deubiquitinase)
- BCL11A (BCL11 transcription factor A)
- PTPN13 (protein tyrosine phosphatase non-receptor type 13)
- INSR (insulin receptor)
- MALT1 (MALT1 paracaspase)
- CDC42 (cell division cycle 42)
- PTCH1 (patched 1)
- GPC5 (glypican 5)
- CLTC (clathrin heavy chain)
- CNTNAP2 (contactin associated protein 2)
- GNAS (GNAS complex locus)
- ZNRF3 (zinc and ring finger 3)
- CDKN2A (cyclin dependent kinase inhibitor 2A)
- POU2AF1 (POU class 2 homeobox associating factor 1)
- TSC2 (TSC complex subunit 2)
- PTPRT (protein tyrosine phosphatase receptor type T)
- CSF3R (colony stimulating factor 3 receptor)
- PDS5B (PDS5 cohesin associated factor B)
- MUC4 (mucin 4, cell surface associated)
- GATA2 (GATA binding protein 2)
- NF1 (neurofibromin 1)
- ERBB2 (erb-b2 receptor tyrosine kinase 2)
- LRP1B (LDL receptor related protein 1B)
- SF3B1 (splicing factor 3b subunit 1)
- ARHGEF10 (Rho guanine nucleotide exchange factor 10)
- ERBB3 (erb-b2 receptor tyrosine kinase 3)
- KSR2 (kinase suppressor of ras 2)
- APC (APC regulator of Wnt signaling pathway)
- NCOR1 (nuclear receptor corepressor 1)
- CUX1 (cut like homeobox 1)
- SETBP1 (SET binding protein 1)
- STAG2 (STAG2 cohesin complex component)
- PER1 (period circadian regulator 1)
- E2F3 (E2F transcription factor 3)
- SETD1A (SET domain containing 1A, histone lysine methyltransferase)
- ARAF (A-Raf proto-oncogene, serine/threonine kinase)
- ZNF521 (zinc finger protein 521)
- CACNA1D (calcium voltage-gated channel subunit alpha1 D)
- TRRAP (transformation/transcription domain associated protein)
- H1-5 (H1.5 linker histone, cluster member)
- NCOA2 (nuclear receptor coactivator 2)
- RNF43 (ring finger protein 43)
- TOP1 (DNA topoisomerase I)
- TERT (telomerase reverse transcriptase)
- PIK3CG (phosphatidylinositol-4,5-bisphosphate 3-kinase catalytic subunit gamma)
- TGFBR2 (transforming growth factor beta receptor 2)
- RAD21 (RAD21 cohesin complex component)
- FAT4 (FAT atypical cadherin 4)
- CDC73 (cell division cycle 73)
- ARID2 (AT-rich interaction domain 2)
- IDH2 (isocitrate dehydrogenase (NADP(+)) 2)
- BIRC6 (baculoviral IAP repeat containing 6)
- PIK3CB (phosphatidylinositol-4,5-bisphosphate 3-kinase catalytic subunit beta)
- MTOR (mechanistic target of rapamycin kinase)
- STIL (STIL centriolar assembly protein)
- DNMT3B (DNA methyltransferase 3 beta)
- MECOM (MDS1 and EVI1 complex locus)
- ATRX (ATRX chromatin remodeler)

Study: PMC7733475
